intracellular transport
Candida dubliniensis CD36, Gene Ontology annotations

The directed movement of substances within a cell.

Identifier: GO:0046907
Parent terms: is a transport; is a cellular localization; is a establishment of localization in cell
Child terms with annotated genes: mitochondrial transport (1); intracellular protein transport (80); endoplasmic reticulum to Golgi vesicle-mediated transport (11); vacuolar transport (23); nuclear migration (6); endosomal transport (17); cytosolic transport (6); cytoskeleton-dependent intracellular transport (5); peroxisomal transport (1); cytosol to endoplasmic reticulum transport (2); nuclear transport (24)
Aspect: biological process
Evidence codes: IEA electronic annotation

Genes annotated directly: acts upstream of or within, IEA (4):
- CD36_19990 (uncharacterized protein)
- CD36_53300 (nucleoporin)
- VPS41 (Vps41p)
- YRB1 (Ran GTPase-binding protein)

Further genes annotated to more specific terms (119):
- APE2 (metallo-aminopeptidase)
- APL2 (Apl2p)
- APL4 (Apl4p)
- APL5 (Apl5p)
- APM1 (Apm1p)
- APM4 (Apm4p)
- APS3 (Aps3p)
- BUD7 (exomer complex subunit)
- CD36_00260 (retromer subunit)
- CD36_00590 (t-SNARE syntaxin)
- CD36_02090 (karyopherin beta)
- CD36_05340 (uncharacterized protein)
- CD36_07070 (uncharacterized protein)
- CD36_07160 (importin-alpha export receptor)
- CD36_10560 (microtubule-binding protein)
- CD36_11080 (uncharacterized protein)
- CD36_11160 (uncharacterized protein)
- CD36_13020 (uncharacterized protein)
- CD36_15810 (uncharacterized protein)
- CD36_16100 (linker nucleoporin)
- CD36_16990 (Zn(2+) transporter)
- CD36_17180 (uncharacterized protein)
- CD36_17650 (uncharacterized protein)
- CD36_18160 (uncharacterized protein)
- CD36_26360 (uncharacterized protein)
- CD36_26470 (Arf family guanine nucleotide exchange factor)
- CD36_29240 (uncharacterized protein)
- CD36_30650 (uncharacterized protein)
- CD36_32280 (uncharacterized protein)
- CD36_33920 (uncharacterized protein)
- CD36_34770 (uncharacterized protein)
- CD36_40470 (uncharacterized protein)
- CD36_43370 (uncharacterized protein)
- CD36_43590 (FG-nucleoporin)
- CD36_44820 (uncharacterized protein)
- CD36_44840 (nucleocytoplasmic transporter)
- CD36_45950 (uncharacterized protein)
- CD36_46130 (sorting nexin 1)
- CD36_50180 (karyopherin alpha)
- CD36_50560 (E2 ubiquitin-conjugating protein)
- CD36_51440 (uncharacterized protein)
- CD36_51900 (uncharacterized protein)
- CD36_52620 (uncharacterized protein)
- CD36_53850 (uncharacterized protein)
- CD36_54200 (ESCRT-II subunit protein)
- CD36_54230 (uncharacterized protein)
- CD36_60370 (uncharacterized protein)
- CD36_63410 (VPS18 family protein)
- CD36_70550 (uncharacterized protein)
- CD36_71500 (uncharacterized protein)
- CD36_71580 (uncharacterized protein)
- CD36_81600 (coatomer subunit alpha)
- CD36_82060 (uncharacterized protein)
- CD36_84200 (uncharacterized protein)
- CD36_84550 (RNA-binding protein)
- CD36_86410 (FG-nucleoporin)
- CD36_86720 (translocon subunit)
- CD36_86980 (uncharacterized protein)
- CD36_87260 (uncharacterized protein)
- CHC1 (clathrin heavy chain)
- CLC1 (Clc1p)
- CRM1 (exportin)
- CTA1 (Cta1p)
- ELF1 (Elf1p)
- GCR3 (Gcr3p)
- GGA2 (phosphatidylinositol 4-phosphate-binding protein)
- GLE2 (RNA export factor)
- GSP1 (Ran GTPase)
- HSE1 (ESCRT-0 subunit protein)
- HUT1 (Hut1p)
- KAP120 (Kap120p)
- KAR3 (Kar3p)
- KIP2 (Kip2p)
- LKH1 (bifunctional aminopeptidase/epoxide hydrolase)
- MLP1 (Mlp1p)
- MTM1 (Mtm1p)
- MTR10 (Mtr10p)
- MYO1 (myosin 1)
- NMD5 (Nmd5p)
- NUP188 (Nup188p)
- NUP49 (FG-nucleoporin)
- NUP84 (Nup84p)
- PEP1 (type I sorting receptor)
- PEP12 (SNAP receptor)
- PEP8 (retromer subunit)
- PEX7 (Pex7p)
- PGA63 (Pga63p)
- RSP5 (NEDD4 family E3 ubiquitin-protein ligase)
- SAR1 (Arf family GTPase)
- SEC15 (Rab GTPase-binding exocyst subunit)
- SEC21 (coatomer subunit gamma)
- SEC23 (GTPase-activating protein)
- SEC24 (COPII subunit)
- SEC26 (coatomer subunit beta)
- SEC27 (coatomer subunit beta')
- SEC34 (Golgi transport complex subunit)
- SMP2 (phosphatidate phosphatase)
- SNF7 (ESCRT-III subunit protein)
- SRP101 (Signal recognition particle receptor subunit alpha)
- SSO2 (syntaxin)
- TIP20 (Tip20p)
- TLG2 (Tlg2p)
- TOM20 (Tom20p)
- TOM22 (Tom22p)
- TUB1 (alpha-tubulin)
- TUB2 (beta-1 tubulin)
- USO1 (Uso1p)
- VPS16 (tethering complex subunit)
- VPS17 (retromer subunit)
- VPS2 (ESCRT-III subunit protein)
- VPS20 (ESCRT-III subunit protein)
- VPS22 (ESCRT-II subunit protein)
- VPS24 (ESCRT-III subunit protein)
- VPS27 (ESCRT-0 subunit protein)
- VPS28 (ESCRT-I subunit protein)
- VPS35 (retromer subunit)
- VPS36 (ESCRT-II subunit protein)
- VPS4 (AAA family ATPase)
- VTI1 (v-SNARE protein)
